Organism: Homo sapiens
Source: Harmonizome dataset COMPARTMENTS Text-mining Protein Localization Evidence Scores
Set type: cellular component
Association: protein-cellular component associations from automated text-mining of biomedical literature
Measurement: association by text-mining

Genes (26):
VPS53, VPS54, VPS52, STX10, STX6, LRRC32, VAMP4, STX16, GRK4, ARFIP2, COG4, TRAPPC9, ATR, GRIP1, EXOC3, UNC13B, FOXP3, FABP3, ITGB8, ATP6V0A1, ESPL1, PTMS, IGF2R, ARF6, M6PR,
FURIN

Set: garp complex
A quatrefoil tethering complex required for retrograde traffic from the early endosome back to the late Golgi and biogenesis of cytoplasmic vesicles. (Gene Ontology, GO_0000938)
